Factor: ATF1 (activating transcription factor 1)
Species: Homo sapiens
Database: ChIP-Atlas target genes
Method: ChIP-seq peaks within 1 kb of the transcription start site, averaged over public experiments; at most 1,000 genes are listed

Genes ranked by mean peak score (1000):
CWC25, RBM42, RPL9, LIAS, AP2B1, FDXR, FAM149B1, ECD, CCDC59, NUP153, MAGOHB, MAP3K7, BDP1, TMEM208, FBXL9P, QTRT2, CCDC191, CHMP4B, SAP30BP, RECQL5, TSLIG2, GTF2H3, EIF2B1, CCDC86, TFPT,
PRPF31, OXNAD1, DPH3, ATP1B3, MED20, BYSL, PAK1IP1, C6orf52, TTC1, RRM1, MED27, RPS6KB2, IPO11, UQCC4, RNF139, ZNF335, DDX49, COPE, ZNF426, ING4, SF3B5, CLPB, ZNF268, MRPL2, KLC4,
CWF19L1, SPTLC1, APTX, GHITM, BET1, XAB2, SLC35B1, FANCD2, AIRIM, NUP42, PGBD4, EMC7, MRPL55, FEM1A, ABCF2, RABL3, GTF2E1, NAT10, CENPW, NUP214, PPWD1, CENPK, BOD1, CCNA2, C1D,
SF3B6, FAM228B, FBXW7, NOP9, DHRS1, AASDH, WHR1, MMUT, DXO, CENPQ, TAF11, TRMT61B, TRIAP1, BRCA1, TBCCD1, DNAJB11, PPIG, AP5S1, DHX40, POLR2K, PUM3, NDC80, METTL4, RBKS, BABAM2,
TMEM183A, RLF, NOLC1, EMC4, PWP1, NUFIP1, GPALPP1, SCFD2, RPL23, TRMT44, ACOX3, CDADC1, RBM23, TRUB1, ERCC5, NFX1, SERP1, EIF2A, WDR4, POLR1F, HAUS5, NOC4L, DDX51, KIF15, KIAA1143,
RPS8, CCDC124, OGDH, MAGOH, TMUB2, HINT3, MXI1, ICE1, BLOC1S5, WDR75, CDK11A, SH2B1, METTL25B, ISG20L2, CDK11B, RPUSD2, TUFM, DHDDS, RPIA, RANBP2, GTPBP10, ABT1, ELOVL5, B2M, BRMS1,
FBXW9, WASHC5, NSMCE2, UFSP2, TRMT5, SLC38A6, PISD, THUMPD1, VPS4B, POLR1H, EXOSC9, WDR53, FBXO45, LDAH, CREM, SPSB3, RNPS1, ING3, GPKOW, RANBP6, MAPKAPK5, TBC1D22A, FDXACB1, CFAP68, ZNF614,
VPS37B, RPLP2, ZNF2, GPR108, AP1G1, STEEP1, SETD3, CCNK, ANKS1A, ZGRF1, LARP7, PSMD3, LARS1, SNRPC, SLC71A2, SESN1, RPL24, TBL3, CEP57L1, ZNF133, PES1, ATG5, CTH, COQ7, TMEM259,
RAD23A, RAD18, TYK2, OXSR1, SPHK2, RPL18, PDE4A, ZNF263, SELENOK, ELL2, PSME3, SLC71A3P, WDR74, IDH3B, AMN1, SRSF11, LRRC40, TM9SF4, MTBP, MRPL13, SUPV3L1, FCF1, AREL1, ZNF576, IRGQ,
MIA3, SPTY2D1, TPR, ODR4, NUP155, NBR1, GTF3C2, UBE4A, ORMDL3, ZNF143, CCNI, METTL1, EEF1AKMT3, POMZP3, PHF5A, ACO2, DUS2, DDX28, PEF1, JOSD2, ACAD9, ZNF26, BCAS2, HOMER1, COX18,
TOMM6, NRDC, CACYBP, YJU2, DNTTIP2, RFX1, SLC25A3, PPIL4, MVK, KPTN, CHLSN, PSMB2, ZBED8L, UTP11, STX4, CCNT1, SLC35E1, TSPAN31, SSNA1, ANAPC2, MED30, DDX19A, TRMT10C, SSU72, PAK1,
MED6, POT1, FBXL19, NAF1, MRM3, GLOD4, OTUD6B, TPP1, COX14, RALGAPA1, NUP133, TTI1, RPRD1B, PRKAR1A, ATP5MC1, UBAP2, POLR3E, ANAPC10, ABCE1, TUBGCP6, ZNF266, DHX36, USP36, ZNF805, C9orf72,
FYN, BRAF, LYRM1, SRPRA, SKIC2, NELFE, ZNF304, RAB11B, PABIR1, PRPF4, CDC26, SP2, ADAR, GARIN5A, EMC10, SLX1B, SLX1A, BOLA2B, BOLA2, ZCCHC9, ZNG1E, ZNG1C, ZFPL1, CDCA5, ZNF547,
TRAPPC2B, FASTKD4, HLA-E, COPS8, ZNF830, CCT6B, AOPEP, ADO, SLC25A36, FMC1-LUC7L2, FMC1, SIRT2, NFKBIB, WARS2, C1orf74, THOC1, FAM53C, CDC25C, OSBP, PLAA, IFT74, NCBP2AS2, NCBP2, CDC23, OPA3,
LAMTOR5, CDC5L, TBP, PSMB1, RPL27, TNFAIP1, IFT20, MRPS17, LUC7L2, BOLA2-SMG1P6, MBIP, CENPE, HES4, SH3BGR, ZBTB11, C12orf43, CYCS, ATXN1L, ZNF721, PIGG, HDAC6, SLAIN1, ZNG1F, LTN1, GPAM,
CHMP4A, BCL2L2-PABPN1, BCL2L2, NOP53, MDN1, MCM10, DDX18, RPS13, RACGAP1, NOL10, RFT1, UTP15, ANKRA2, IPO5, EIF2S2, UBR4, TRMO, PRPF6, HPS5, GTF2H1, GAN, ZC3H13, ZNF384, CFAP410, RPS29,
SENP2, UBQLN1, RPP14, HTD2, ZNF181, ALS2, ZNRD2, ZNF444, COMMD1, CCT4, CCDC174, DCUN1D3, DDX42, CCDC47, SULT2B1, PMS2, AIMP2, POGZ, TUT1, UBE2I, RBM22, DRC8, THADA, MRPL4, USP8,
CTDP1, H2BC12, H2AC12, CHMP1B, CNOT1, ANKHD1-EIF4EBP3, ANKHD1, TAF2, TOP2B, TIMM10B, ARFIP2, H3-3B, RFC3, KLHL7, RTF2, SPRYD4, ATP9B, SPATC1L, TRAK2, STRADB, SECISBP2, FAM135A, ADPGK, MFN2, DNAJC30,
BUD23, PRMT3, ARAP1, TMPRSS7, PSMB8, PFAS, RBM18, MRRF, FAU, XRCC2, LANCL2, AHCYL1, KAT7, CCAR2, SIRT4, RNASEH1, DNAJB12, CARS1, N4BP1, TMEM230, ANKRD13C, EIF1, STAT3, TMEM217, TBC1D22B,
MAP3K13, PCBP2, TMEM101, PRPF38A, ORC1, WDPCP, MDH1, ISCA1, CDC14B, PPP1R15A, GTF2B, RPA2, OR2L2, MORF4L2, ZC3H3, EXOC4, BTG1, ZNG1B, TRMT10A, MTTP, PINX1, HECA, STK16, GLB1L, STXBP3,
SMPD4, MZT2B, MTRNR2L8, RNF44, EIF2AK3, HLA-DMB, PRKRIP1, KICS2, PPP2R3B, FAM156A, NGDN, DYNLT2, ERMARD, NPHP1, CBR4, WFDC3, DNTTIP1, USP16, ZBTB37, POLR2M, CSTF2T, SFPQ, PRRT1, PPT2, ZNF140,
EFTUD2, DNAAF19, H2AC16, SPTLC3, NUP205, CMSS1, SNRPB2, MR1, TSSC4, FDPS, CREB3L2, ZNF561, ZNF548, NELFA, NCAPH2, LMF2, ELOC, ZNF460, NHP2, ZFAND2A, MUL1, GUF1, ATP5F1B, XPNPEP3, ST13,
ADNP2, RFC1, PDE12, PDCD7, NFIL3, TTC16, PTRH1, FAM156B, MTRNR2L2, TCTN3, MTHFSD, NUMA1, LRTOMT, ZNF200, IFT172, RPL12, LRSAM1, FBXL18, CHMP7, RAB5B, GAR1, FBXL20, HNRNPA3, EIF3C, NARS1,
MZF1, DYNC2LI1, SNF8, ANKRD17, RHEB, CLCN3, XRCC6, DESI1, UBE2H, P4HB, CSTF1, AURKA, SCAF11, ZCRB1, PPHLN1, ATG16L1, HIRIP3, ZNF165, TMX2, MED19, ATAD3A, NDUFV1, NCALD, FAM76B, CEP57,
NDUFB6, KMT5C, FAM174A, HMGB1, PURB, SLC39A9, ERH, ILRUN, ELP1, ABITRAM, PMVK, RMDN3, ZNF407, UFD1, CDC45, VCP, SLC9B1, PACRGL, BRMS1L, CWC22, KCTD20, TBCK, AIMP1, PGAP2, MTFR2,
NEU1, PTCD2, MRPS27, KBTBD6, CCP110, VPS37A, CNOT7, ZNF394, TPP2, BTN3A1, NUDT18, MZT2A, HNRNPL, GUK1, H4C8, LDLRAD4, ATAD3B, SLC35A4, APBB3, TRIP6, DIAPH3, SNX5, MGME1, GABPB2, NDUFB5,
MRPL47, TRIM26, TCF3, S100A8, ENSA, EIF3H, ZSCAN21, SLC30A9, METTL13, H2BC15, H2AC15, CCDC77, KLHDC4, SLC25A53, TP53BP1, INTS7, DTL, CMTR1, CCNH, RNMT, MIMS1, ICE2, ZNF593, C1orf232, BTBD9,
KDM5A, ELP5, CTDNEP1, NFKB2, PRCC, CD2BP2, ZNF213, H3C2, FAF1, SPRING1, RNFT2, TBC1D25, FBXO34, SSBP1, PHB2, CALM2, HNRNPA1, CBX5, HSPA5, ZBTB21, MLH1, EPM2AIP1, RPS2, KPNA2, TPD52L2,
PLEKHH3, NRAS, TCIM, STARD3NL, H4C5, SGIP1, TMEM198, CHPF, LOC100421372, HSPA14, CDNF, RPS3, ERGIC2, SMARCAL1, RPL6, LETM2, MOSPD3, LOXL3, DOK1, SCYL3, MED9, TFIP11, ERLIN2, NSMCE1, TPT1,
NBEAL1, ISY1-RAB43, ISY1, DDX10, STK38L, GEMIN6, BTN3A2, TMEM128, LSG1, SKP2, LMBRD2, YTHDC1, EPS15, RPS27, MRPL21, IGHMBP2, CALCOCO1, TSTD2, NCBP1, EOLA2, CDIP1, MTURN, TRA2A, EXOC6B, SCNM1,
LYSMD1, PPP1R12B, PSTK, NDUFB2, NSUN4, H2BC11, H2AC11, KIFC1, PABIR3, UBR2, TTLL11, SRRD, HPS4, GALK2, ZNF628, LOC390877, GTF2F1, FASTKD1, IFRD2, ZNF501, MECR, HLA-C, KLHL12, RPL34, DNAI3,
BTRC, ABCA8, PELP1, TRIM28, ZNF25, SS18L2, FAM76A, ANAPC5, EXO1, PRR3, GNL1, DLD, B3GAT3, TNKS, INTS12, GSTCD, TRMT2A, RANBP1, VMP1, PTRH2, MLF1, SOX6, PRMT9, ANP32E, EDC3,
SMU1, PDE7A, ATF6, SIVA1, ANKRD54, RIMOC1, TIMM13, IFRD1, HAT1, MEX3C, CLTC, ZNF668, ZNF646, RPS28, NDUFA7, ARMC5, SGF29, SEC24C, ADAT1, RPL21, LRIF1, NR4A3, BTN3A3, AASS, LRRC57,
HAUS2, SNAPC5, CAAP1, KAT8, VIPAS39, AHSA1, GNAL, ZNF562, HEXIM2, FOSB, GTF2IRD2B, LEKR1, COX8A, MYBPC2, VEZT, FGD6, USP14, PEAK1, HMG20A, THRAP3, RPL23A, TARBP2, PRRC2B, MPV17L2, RABGEF1,
SRSF5, GLYCTK, ZDHHC7, PHF12, UBC, ST7, SPATA7, HMGCS1, HLA-DRA, KIF2C, EEF1A1, STAU1, DDX27, DARS2, CENPL, RPN1, TAP1, PSMB9, WDR48, SCN11A, KATNIP, GTF3C1, TSG101, LRP2BP, ANKRD37,
GTF2F2, DUS3L, KAT5, ZC3H4, ZNF672, PSMC4, CCNL1, AQR, AIG1, FAHD2A, ZNF791, ZNF490, UMPS, FBXO8, CEP44, ZNF543, TNFAIP8, C11orf65, CCDC90B, PTPN11, APOC1, GTF2IRD2, RBM48, PEX1, HMGCR,
STT3A, TBC1D15, DYNC1I2, PPP1R11, C8orf33, HLCS, RPL5, C19orf53, HSPA13, METTL14, PHB1, OTUB2, EIF3A, C5orf15, BCL2L13, MMGT1, ZNF653, SEC23B, PIGU, RAB5IF, LAPTM4A, AGFG2, CYP46A1, AURKAIP1, PRRC2C,
SMN2, SMN1, DUS4L-BCAP29, DUS4L, COG5, FMO4, TYW2, NOP58, DCAF1, ANKRD6, HLA-A, EHD4, UBAC1, PCNX3, JMJD1C, HIBADH, SLC35A5, ATG3, ENOSF1, ZZEF1, CYB5D2, EVI5L, RAB8B, PDXP, HLA-DMA,
RNF166, CTU2, YWHAQ, USP9X, GPSM3, EIF3CL, ZNF189, MRPL50, NUDCD1, SPATA2, UBB, BRD2, PHF7, BAP1, PARP2, DNM2, MRPS18B, GCDH, MGAT5B, ITCH, RECQL, GOLT1B, GPR137, ZNF331, EIF4A1,
NR1H2, BTN2A1, PWWP2A, ILF3, SRFBP1, INPP4B, CTNNA1, UQCRQ, GDF9, ZC3H18, RNF187, UBAP1, LMTK2, RTRAF, SDE2, WDR81, PAF1, KNL1, H2AZ2, YJU2B, SNRPG, CD55, BLOC1S6, NXF1, MRPL54
